microRNA set: regulation of postsynaptic cytosolic calcium ion concentration (GO:0099566)
Species: Homo sapiens
Database: miEAA, GO Annotations indirect mature

microRNAs (32):
hsa-miR-4427, hsa-let-7c-3p, hsa-miR-218-5p, hsa-miR-92a-3p, hsa-miR-1277-5p, hsa-miR-183-3p, hsa-miR-21-5p, hsa-miR-5187-3p, hsa-miR-624-3p, hsa-miR-526b-5p, hsa-miR-516a-3p, hsa-miR-154-3p, hsa-miR-155-5p, hsa-miR-578, hsa-miR-4762-3p, hsa-miR-154-5p, hsa-miR-186-5p, hsa-miR-4680-3p, hsa-miR-6083, hsa-miR-4307, hsa-miR-4452, hsa-miR-26a-5p, hsa-miR-190a-3p, hsa-miR-3924, hsa-miR-26b-5p,
hsa-miR-30a-5p, hsa-miR-33a-3p, hsa-miR-4635, hsa-miR-16-5p, hsa-miR-5011-5p, hsa-miR-487b-3p, hsa-miR-374a-5p
